inductive cell migration (GO:0040039)
Caenorhabditis elegans, WormEnrichr library Coexpression Predicted GO Biological Process 2018

Set type: genes predicted for the term from their co-expression with genes already linked to it

Genes (191):
afd-1, ain-1, ain-2, ajm-1, alg-1, alg-2, arf-1, arr-1, asd-1, ash-2, atf-2, bet-1, bra-1, C56E6.2, cam-1, cap-1, casc-3, cav-1, cbp-1, cdc-14, cdc-25.2, cdh-4, cdl-1, cdt-1, cec-4,
ced-10, ced-11, ceh-16, ceh-20, ceh-32, ceh-43, cfz-2, chd-3, cht-1, clec-78, cls-3, cnt-2, coh-1, col-121, crb-1, csk-1, cst-1, cwn-2, cyd-1, daf-1, daf-19, dhhc-1, dhhc-10, dlg-1, dpy-17,
dpy-22, dpy-23, dpy-26, dpy-27, dsh-1, ebax-1, efn-4, egl-27, egl-46, elks-1, elof-1, elt-1, epc-1, epg-7, ergi-3, exc-4, eya-1, F14B4.1, F33H2.3, F47G4.4, flwr-1, fox-1, ftt-2, gei-4, gex-2,
gldi-4, goa-1, grdn-1, ham-3, hbl-1, hcp-6, hel-1, hid-1, his-72, hlb-1, hlh-14, hlh-2, hmg-1.1, hmg-1.2, hmp-1, hmr-1, hrpa-1, hsp-3, hst-6, ina-1, jmjd-2, jmjd-3.1, kal-1, kin-32, lam-1,
lam-2, ldb-1, let-19, let-413, let-418, let-526, let-607, lgg-1, lgl-1, lin-17, lin-66, lnp-1, lrch-1, lsy-2, mab-20, madd-2, mag-1, magi-1, mbk-2, mec-8, mel-11, memb-1, mig-10, mig-13, mig-15,
mig-2, mls-2, myrf-2, nab-1, nhr-25, nono-1, nrde-3, nsy-1, ntl-2.1, panl-3, pat-3, pbrm-1, peli-1, pha-4, pix-1, pkn-1, pop-1, pptr-1, ptp-3, ptrn-1, puf-9, R09E10.5, rabr-1, rho-1, rsp-2,
sam-10, sam-4, sax-3, sdc-1, sdn-1, sec-16A.2, sec-3, sel-12, set-16, sex-1, sftb-2, sli-1, sop-2, sor-1, sox-2, spat-3, spc-1, src-1, sup-26, sup-37, swan-1, swsn-1, syd-2, syg-2, sys-1,
tam-1, toca-1, top-1, tsp-21, ubc-3, unc-130, unc-5, unc-62, unc-70, unc-84, vab-23, vav-1, wnk-1, wts-1, zag-1, zfp-1
